# triose-phosphate isomerase activity

Organism: Canis lupus familiaris
Source: Gene Ontology annotations
Aspect: molecular function
Evidence codes: IBA biological aspect of ancestor; IEA electronic annotation; ISS sequence or structural similarity

Catalysis of the reaction: D-glyceraldehyde 3-phosphate = dihydroxyacetone phosphate.

Genes annotated directly (1):
- TPI1 (triosephosphate isomerase 1): enables, IEA; IBA; ISS

Identifier: GO:0004807
Parent terms: is a intramolecular oxidoreductase activity, interconverting aldoses and ketoses
